microRNA set: Tnfsf11
Species: Mus musculus
Database: miEAA, NPInter mature

microRNAs (20):
- mmu-miR-539-3p
- mmu-miR-767
- mmu-miR-20b-3p
- mmu-miR-106b-3p
- mmu-miR-124-3p
- mmu-miR-142a-3p
- mmu-miR-144-3p
- mmu-miR-1970
- mmu-miR-17-3p
- mmu-miR-291b-3p
- mmu-miR-93-3p
- mmu-miR-20a-3p
- mmu-miR-770-3p
- mmu-miR-224-5p
- mmu-miR-340-3p
- mmu-miR-186-3p
- mmu-miR-16-1-3p
- mmu-miR-6383
- mmu-miR-106a-5p
- mmu-miR-3072-3p
